Organism: Mus musculus
Source: Gene Ontology annotations
Aspect: biological process
Evidence codes: IDA direct assay; IMP mutant phenotype

Genes annotated directly (1):
- Lmf1 (lipase maturation factor 1): acts upstream of or within, IDA (has input Tcrd-V5T) PMID:17994020; IDA (has input Lpl) PMID:19471043; IMP (positively regulates lipoprotein lipase activity) PMID:2211673; IMP (positively regulates lipoprotein lipase activity; has input Lpl) PMID:3972797; 1 more

GO term: positive regulation of lipoprotein lipase activity
Any process that activates or increases the activity of the enzyme lipoprotein lipase.
Identifier: GO:0051006
Synonyms: up regulation of lipoprotein lipase activity; up-regulation of lipoprotein lipase activity; upregulation of lipoprotein lipase activity
Parent terms: is a positive regulation of triglyceride lipase activity
